# PMC5278183 F2

Organism: Homo sapiens
Source: Enrichr library PFOCR Pathways 2023
Set type: genes read from a pathway figure of a published paper
Resource: https://pfocr.wikipathways.org/

Genes (10):
ABLIM1, ABLIM3, AURKA, BBS4, HDAC6, LIMK2, PLK1, SRC, TAFAZZIN, TESK1

Study: PMC5278183
